Organism: Homo sapiens
Source: miEAA, GO Annotations indirect mature

microRNAs (17):
hsa-miR-143-3p, hsa-miR-3153, hsa-miR-4311, hsa-miR-4770, hsa-miR-5584-5p, hsa-miR-5681a, hsa-miR-574-5p, hsa-miR-6077, hsa-miR-6088, hsa-miR-6733-5p, hsa-miR-6739-5p, hsa-miR-6758-5p, hsa-miR-6818-5p, hsa-miR-6856-5p, hsa-miR-6867-5p, hsa-miR-6873-5p, hsa-miR-9500

microRNA set: glycine-gated chloride channel complex (GO:0016935)
